Transcription factor: TET2 (tet methylcytosine dioxygenase 2)
Species: Homo sapiens
Database: ChEA3 tissue library, muscle
Content: genes co-expressed with the factor in samples of this tissue

Co-expressed genes (300):
BAZ2B, ATAD2B, MDM4, AGO3, ZBTB37, SETD2, INO80D, BRAF, GPATCH2L, ZNF292, BPTF, HELZ, ALMS1, LCOR, MYO9A, HYCC2, ARID2, ZNF264, ASH1L, BRWD1, USP34, RALGAPA1, DICER1, KANSL1L, MGA,
NAIP, PHC3, PHIP, MBD5, PCNX1, NIPBL, ZNF814, POU2F1, FAM135A, RICTOR, LRIG2, AC092881.1, NAA25, SCAF11, NR2C2, KMT2C, RP11-453N18.1, ELF2, NHLRC2, CPLANE1, UBN2, KMT2E, CHD9, WDFY3, SYNE1,
LRCH3, ATF7IP, ANKRD17, PPP1R9A, BIRC6, BRD10, MKLN1, SMG1, MED13, BDP1, LNPEP, ANKRD12, SSBP2, NF1, ARIH1, SHPRH, RP11-9J18.1, N4BP2L2, SMAD2, KMT2A, RC3H1, EPC1, ATXN7, TAS2R30, RNF169,
KAT6A, CRYBG3, NCOA2, KIAA0825, HOOK3, VPS13B, CENPC, ZNF407, ANKRD36, MED13L, DLG2, HIPK3, ARID1B, DOP1A, ZFYVE16, PIAS2, MON2, CHD2, RP11-15J10.8, DMXL1, ELK4, RRP8, HECTD4, PTBP2, ARHGAP26,
RAPGEF6, SCAI, SENP6, ZNF782, AP3B2, ZNF644, RP11-1023L17.1, WDR7, AKAP9, LHFPL5, SPG11, LRRTM2, HMBOX1, TUT4, VPS13C, ZNF776, BLTP1, TIGD1, SMG1P1, ZNF780B, BMPR1A, ZNF44, ZNF207, LRP6, CFLAR,
ZNF460, SYNRG, TNRC6B, ERCC6L2, ZNF587, ZNF445, AKAP13, RFX3, ARHGAP5, PIK3C3, ZNF529, KANSL1, ZDHHC21, ZNF141, GAPVD1, USP37, ZNF280D, ZNF507, AC000367.1, NCOR1, SMG1P3, INTS6, RP11-157K17.5, ANKRD36B, RP11-484L7.2,
ZNF233, CEP350, LINS1, ICE2, PCF11, SMCHD1, MPV17L, CLOCK, ZNF587B, UBR1, ZBTB20, MLANA, MAPKAPK5, PIKFYVE, FMO5, GARNL3, CD160, FBXL20, RP11-274B21.1, PDS5B, GDAP2, BTBD7, SCAF8, ARHGEF12, DGKH,
ANKRD36C, MAP3K2, APC, CHD7, ZNF431, AC002543.2, ANKLE1, ATG2B, SLC60A2, DMD, ZNF638, ZFP14, ZNF791, DENND4A, MTPAP, ZNF121, NFAT5, DYRK1A, ZNF652, JMJD1C, CARF, UBR5, NFIB, ATRX, ARFGEF1,
NSD1, TOGARAM1, ZNF546, PCM1, LATS1, CNOT6L, ZNF81, PPP6R3, MRTFB, SMAD4, ZNF451, MARCHF1, CRLF3, NFIA, RBM12B, EML6, ZNF236, MDN1, LCORL, PIAS1, VPS13A, ZNF660, NKTR, RP11-386I23.1, HIPK1,
VPS8, MRPL42, ZNF8, TTBK2, ADGB, TPRXL, ATP6V0A2, LRBA, ZDBF2, RAB11FIP1P1, ZNF573, ZBED6, USP15, GPR18, PLEKHA3, RESF1, NBEA, CEP192, REL, DMTF1, TTC34, ELMO1, ZNF91, FANCC, ANKAR,
VPS54, CEP97, TRDMT1, DOCK8, LIFR, TYW5, SNX29P2, LONP2, SREK1, ZNF568, NOL9, MLH3, EMSY, ZNF385D, ICE1, RP11-437B10.1, BCLAF3, RIF1, TCP11L2, ZNF250, TMC2, ABCC9, AAK1, MGAT4A, SCAPER,
RNF19A, RP11-454F8.2, MARCHF6, CHD6, PHF3, ZNF506, WDR33, PLEKHM3, ESYT3, ZNF800, GOLGA2P5, ZNF808, ZNF548, RP11-351O1.4, HEATR5B, ANKRD44, ZNF442, SNX13, CEP85L, ZBTB25, TAC4, VPS13D, FRYL, REPS2, CCDC66
